# sarcoplasm

Organism: Xenopus tropicalis
Source: Gene Ontology annotations
Aspect: cellular component
Evidence codes: IEA electronic annotation

The cytoplasm of a muscle cell; includes the sarcoplasmic reticulum.

Genes annotated directly: located in, IEA (4):
jph2, jph1, jph4, jph3

Further genes annotated to more specific terms (34):
akap6, ank1, atp2a1, atp2a2, atp2a3, calr, calr3, calu, casq1, casq2, comp, fkbp1a, fkbp1b, hax1, hsp90b1, itpr1, itpr2, itpr3, klhl41, mtmr12, pln, reep5, rtn2, ryr1, ryr3,
slc30a7, srl, thbs1, thbs2, thbs3, thbs4, tmem38a, tmem38b, trdn

Identifier: GO:0016528
Parent terms: is a cytoplasm
Child terms with annotated genes: sarcoplasmic reticulum (36); junctional membrane complex (4)
